Organism: Homo sapiens
Source: DisGeNET, all sources
Class: Disease or Syndrome

Score below 0.1, mostly text-mined (13):
CTNNB1, TNF, FBL, GPT, LAG3, MBL2, MMP2, PIK3CA, TLR3, TP53, IFNL1, HYCC1, LOC110806263

Disease: Hepatitis B and hepatitis C
UMLS: C2711110
